Organism: Homo sapiens
Source: Enrichr library Rare Diseases GeneRIF ARCHS4 Predictions
Set type: genes associated with a disease
Resource: https://www.ncbi.nlm.nih.gov/gene/about-generif

Genes (200):
A1CF, AADAC, ABCC6, ABCG8, ACAA1, ACAA2, ACACB, ACADS, ACADVL, ACAT1, ACO1, ACOT2, ACOX1, ACOX2, ACSF2, ACSL1, ACSM2A, ACSM2B, ACSM5, ACSS2, ACY1, ADH1B, ADH1C, ADI1, ADIPOQ,
ADIRF, AGPAT2, AGXT, AIFM2, AKR1C3, AKR7A3, ALDH1L1, ALDH2, ALDH4A1, ALDOB, AMBP, ANG, AOC3, APOC3, AQP7, ASL, BHMT2, BOK, BTNL9, C14orf180, C1orf115, C6, CDHR2, CDHR5, CEBPA,
CES2, CHPT1, CIDEA, CIDEC, CLRN3, CMBL, COQ8A, CPB2, CRAT, CREB3L3, CYB5A, CYP2C18, CYP2C9, CYP2J2, CYP3A5, CYP4F12, CYP4F2, CYP8B1, DCAF6, DGAT1, DGAT2, DHRS11, ECHDC2, ECHS1, EHHADH,
ENTPD5, EPHX2, ESRRA, FABP1, FABP4, FAH, FAM47E-STBD1, FHL1, FMO3, FP325317.1, FZD4, G0S2, G6PC1, GAMT, GBA3, GHR, GJB1, GLYAT, GLYCTK, GPAM, GPD1, GPT, GPX4, HADHB, HAO1,
HGD, HMGCS2, HNF4A, HOOK2, HPN, HPR, HPX, HSD17B2, HSD17B6, HSDL2, ITGA7, ITIH1, ITIH4, KHK, KLB, KLC4, KNG1, LDHD, LGALS12, LIPE, LPL, MAOA, MAOB, MAT1A, ME1,
MLXIPL, MLYCD, MOGAT2, MPC2, MPST, MST1, MTARC1, MTARC2, MTTP, MYORG, NAT2, NR1H4, NR1I2, OAF, ORM2, OTC, PAH, PALMD, PBLD, PC, PCK1, PCK2, PCOLCE2, PFKFB1, PGM1,
PHYH, PLA2G12B, PLEKHG6, PLG, PLIN1, PLIN4, PON1, PPP1R1A, PRAP1, PRODH2, PTPN3, PTPRH, RBP4, REEP6, RETSAT, RP11-903H12.5, SCP2, SEC16B, SELENOP, SEMA3G, SERPINA1, SERPINA4, SERPINC1, SERPINF1, SGK2,
SHMT1, SLC10A1, SLC17A4, SLC22A1, SLC25A1, SLC27A5, SLC28A1, SLC2A2, SLC39A5, STBD1, SUMF1, THRSP, TKFC, TLCD2, TMEM176A, TMEM37, TMEM82, TRARG1, TRIM15, TSKU, TST, UGT1A4, UGT2B15, UGT2B7, VTN

Gene set: Primary carnitine deficiency
